lysosomal transport
Mus musculus, miEAA, miRPathDB GO Biological process mature

microRNAs (6):
mmu-miR-448-3p, mmu-miR-141-3p, mmu-miR-669j, mmu-miR-615-5p, mmu-miR-200a-3p, mmu-miR-669i
